15231654-Table1
Homo sapiens, Harmonizome dataset GeneSigDB Published Gene Signatures

Study: PMID:15231654
Link: http://genesigdb.org/genesigdb/signaturedetail.jsp?signatureId=15231654-Table1
Set type: PubMedID
Association: gene-PubMedID associations by PubMedID of publication reporting gene signature
Measurement: association by data aggregation

Genes (45):
- HSPA1A (heat shock protein family A (Hsp70) member 1A)
- PSG11 (pregnancy specific beta-1-glycoprotein 11)
- SYN1 (synapsin I)
- SCHIP1 (schwannomin interacting protein 1)
- INSM1 (INSM transcriptional repressor 1)
- SUPT5H (SPT5 homolog, DSIF elongation factor subunit)
- RET (ret proto-oncogene)
- DUSP8 (dual specificity phosphatase 8)
- HIC2 (HIC ZBTB transcriptional repressor 2)
- CIT (citron rho-interacting serine/threonine kinase)
- ELK4 (ETS transcription factor ELK4)
- MRPL23 (mitochondrial ribosomal protein L23)
- DNAJC3 (DnaJ heat shock protein family (Hsp40) member C3)
- CLU (clusterin)
- HEY1 (hes related family bHLH transcription factor with YRPW motif 1)
- PCBP2 (poly(rC) binding protein 2)
- FADS3 (fatty acid desaturase 3)
- POLR2I (RNA polymerase II subunit I)
- CCN3 (cellular communication network factor 3)
- CTSC (cathepsin C)
- MOCS3 (molybdenum cofactor synthesis 3)
- FKBP4 (FKBP prolyl isomerase 4)
- PFKL (phosphofructokinase, liver type)
- ENDOG (endonuclease G)
- EEA1 (early endosome antigen 1)
- HSPA1B (heat shock protein family A (Hsp70) member 1B)
- GRP (gastrin releasing peptide)
- HSPA1L (heat shock protein family A (Hsp70) member 1 like)
- SCARA3 (scavenger receptor class A member 3)
- S100A10 (S100 calcium binding protein A10)
- SYMPK (symplekin scaffold protein)
- AQP1 (aquaporin 1 (Colton blood group))
- RPL4 (ribosomal protein L4)
- CLDN5 (claudin 5)
- MAPKAPK2 (MAPK activated protein kinase 2)
- CD151 (CD151 molecule (Raph blood group))
- JTB (jumping translocation breakpoint)
- SDK1 (sidekick cell adhesion molecule 1)
- AKAP9 (A-kinase anchoring protein 9)
- KCNJ10 (potassium inwardly rectifying channel subfamily J member 10)
- MPP3 (MAGUK p55 scaffold protein 3)
- SLC16A3 (solute carrier family 16 member 3)
- ATP2C1 (ATPase secretory pathway Ca2+ transporting 1)
- PER3 (period circadian regulator 3)
- CYB5R1 (cytochrome b5 reductase 1)
